Organism: Drosophila melanogaster
Source: FlyEnrichr library Anatomy GeneRIF Predicted zscore
Set type: genes predicted for the term from their co-expression with genes already linked to it

Genes (10):
drl hbs so Inx2 emc AGO1 shg B-H1 ed noc

Set: compound sense organ
